ACVRL1 (activin A receptor like type 1)
Homo sapiens, KEA3, GTEx.coexp library

Content: genes co-expressed with the kinase across GTEx samples

Co-expressed genes (300):
A2M ABCA3 ACP5 ADAMTS8 ADCY4 ADGRF5 ADGRL2 ADGRL4 AFAP1L1 AGER AKAP13 ANKRD29 ANO2 AOC3 APOL3 AQP1 ARAP3 ARHGAP29 ARHGAP31 ARHGEF15 ATP11A BCL6B BMP2 BMP5 BMP6
BMPR2 BTNL9 C1QTNF5 C20orf202 CALCRL CAPN2 CASKIN2 CAV1 CAV2 CAVIN2 CCDC102B CCDC68 CD59 CD63 CD93 CDC25B CDC37 CDH5 CEMIP2 CFLAR CLDN5 CLEC14A CLEC1A CLEC3B CLIC2
CNOT8 COL4A1 COL4A2 COL6A5 COLEC12 COX4I2 CPA3 CTSC CTSH CYP2B7P CYP4B1 CYYR1 DAB2 DIPK2B DISP1 DLC1 DLL4 DOCK6 DOCK9 DRAM1 DUSP6 ECE1 ECEL1P2 ECSCR EDN1
EFCC1 EFNB1 EFNB2 EGFL7 EHD2 EMCN EMP2 ENG EPAS1 EPHB4 ERG ESAM ETS1 F2RL3 FAM110D FAM162B FCN3 FGD5 FGFR4 FLI1 FLT4 FMO2 FOLR1 FPR3 FZD4
GALNT18 GARRE1 GATA2 GBP4 GGTLC1 GIMAP1 GIMAP4 GIMAP5 GIMAP6 GIMAP7 GIMAP8 GNG11 GPC3 GPR4 GPRC5A GRK5 HDAC7 HECW2 HEG1 HEXB HID1-AS1 HLA-DRB1 HSPA12B HTR3C HYAL2
ICAM1 IFI27 IFITM3 IFNGR1 IL15RA IL1R1 IL33R IL3RA IL6ST IL7R INMT KANK3 KCTD12 KDR KIAA0040 LAMB1 LAMP3 LDB2 LEPROT LINC00922 LINC01169 LINC02016 LPCAT1 LRRC32 LRRN4
LTK LUM MAP3K6 MARCO MED4-AS1 MGAT1 MMRN2 MOCS1 MS4A15 MSN MSR1 MYCT1 MYL12B MYO1B MYO1C NAPSA NCKAP5 NDNF NEDD9 NHERF2 NKD2 NOD1 NOSTRIN NOTCH1 NOTCH4
NPC2 NRP1 ODF2L OR7E47P PALD1 PALM2AKAP2 PAPSS2 PARP12 PCAT19 PCDH12 PDGFB PDGFRB PDLIM1 PEAR1 PHEX PIEZO1 PKN3 PLEKHG1 PLEKHG2 PLEKHH2 PLXND1 PML PODXL PRKCH PTPN12
PTPRB PTPRG PTPRM RAMP2 RAMP3 RASIP1 RBM17 RBMS1 RBMS2 RGCC RHOC RHOJ RHOXF1-AS1 RIN2 RIPOR1 ROBO4 ROS1 RPS6KA2 RSPO4 RTKN2 S1PR1 SCARF1 SELENON SELP SEMA3G
SERPING1 SFTA1P SFTA2 SFTPA1 SFTPA2 SFTPB SFTPC SFTPD SH2B3 SH2D3C SH3D19 SHE SHROOM4 SIGLEC1 SLC25A24 SLC27A3 SLC34A2 SLC39A1 SLC39A8 SLC5A4 SLC66A1LP SLC6A4 SLCO2A1 SLCO4A1 SLFN11
SLIT2 SMAD6 SOX13 SOX18 SPRY4 SRPX STARD8 STING1 STOM SUSD2 SVEP1 SYT15 TAL1 TAMALIN TBC1D2B TBX2 TBX4 TCF21 TCIM TCN2 TEK TFEC TFPI TGFBR2 THSD1
TIE1 TIMP3 TLNRD1 TMEM100 TMEM204 TMEM255B TMEM35B TMEM44 TNFAIP1 TNS2 TRPC6 TSPAN14 TSPAN4 USHBP1 VAMP5 VEGFC VEGFD VIPR1 VSIG4 VWF WARS1 WNT2 WNT3A ZNF366 ZNF792
